Factor: usp (ultraspiracle)
Species: Drosophila melanogaster
Database: GTRD 18.06
Method: at least one ChIP-seq meta-cluster of the factor in the promoter, -1000 to +100 bp from the transcription start site

Bound genes (45):
- asRNA:CR45396 (antisense RNA:CR45396)
- Atat (alpha-tubulin acetylase)
- by (blistery)
- CG13631 (uncharacterized protein)
- CG14100 (uncharacterized protein)
- CG17834 (uncharacterized protein)
- CG31751 (uncharacterized protein)
- CG33679 (uncharacterized protein)
- CG7289 (uncharacterized protein)
- chif (chiffon)
- chn (charlatan)
- ctrip (circadian trip)
- Dic1 (Dicarboxylate carrier 1)
- Elp6 (Elongator complex protein 6)
- Fer1HCH (Ferritin 1 heavy chain homologue)
- Fer2LCH (Ferritin 2 light chain homologue)
- fne (found in neurons)
- HemK2 (HemK methyltransferase 2)
- Hrd3 (HMG-coA reductase degradation 3)
- l(2)k01209 (lethal (2) k01209)
- lilli (lilliputian)
- Lk6 (Lk6 kinase)
- lncRNA:CR44619 (long non-coding RNA:CR44619)
- lncRNA:CR44867 (long non-coding RNA:CR44867)
- lncRNA:CR44868 (long non-coding RNA:CR44868)
- lncRNA:CR45650 (long non-coding RNA:CR45650)
- lncRNA:CR46006 (long non-coding RNA:CR46006)
- lncRNA:CR46322 (long non-coding RNA:CR46322)
- mt:ND3 (mitochondrial NADH-ubiquinone oxidoreductase chain 3)
- mt:tRNA:Ala-TGC (mitochondrial transfer RNA:Alanine-TGC)
- mt:tRNA:Arg-TCG (mitochondrial transfer RNA:Arginine-TCG)
- mt:tRNA:Gly-TCC (mitochondrial transfer RNA:Glycine-TCC)
- Oscillin (oscillin)
- Pal1 (Peptidyl-alpha-hydroxyglycine-alpha-amidating lyase 1)
- pdgy (pudgy)
- Pdrg1 (Pdrg1 prefoldin-like subunit)
- ph-p (polyhomeotic proximal)
- Ptpmeg2 (Protein tyrosine phosphatase Meg2)
- PTPMT1 (Protein tyrosine phosphatase, mitochondrial 1)
- rdx (roadkill)
- sgg (shaggy)
- Shc (SHC-adaptor protein)
- Snapin (SNAP associated protein)
- Tnpo-SR (Transportin-Serine/Arginine rich)
- tRNA:Phe-GAA-1-6 (transfer RNA:Phenylalanine-GAA 1-6)
